Organism: Homo sapiens
Source: Rat Genome Database disease ontology annotations
Evidence codes: IAGP association of genotype and phenotype

Genes annotated directly (17):
- COX8A (cytochrome c oxidase subunit 8A): IAGP from ClinVar; IAGP from ClinVar PMID:25741868
- TACO1 (translational activator of cytochrome c oxidase I): IAGP from ClinVar; IAGP from ClinVar PMID:25741868; IAGP from ClinVar PMID:28492532
- SCO2 (synthesis of cytochrome C oxidase 2): IAGP from ClinVar PMID:25741868
- SCO1 (synthesis of cytochrome C oxidase 1): IAGP from ClinVar PMID:25741868; IAGP from ClinVar PMID:39214134
- COX6B1 (cytochrome c oxidase subunit 6B1): IAGP from ClinVar; IAGP from ClinVar PMID:25741868; IAGP from ClinVar PMID:28492532
- COA3 (cytochrome c oxidase assembly factor 3): IAGP from ClinVar; IAGP from ClinVar PMID:25604084
- MT-CO3 (mitochondrially encoded cytochrome c oxidase III): IAGP from ClinVar PMID:11063732
- MT-CO2 (mitochondrially encoded cytochrome c oxidase II): IAGP from ClinVar PMID:30315213
- MT-TL1 (mitochondrially encoded tRNA leucine 1 (UUA/G)): IAGP from ClinVar PMID:10799437
- COA8 (cytochrome c oxidase assembly factor 8): IAGP from ClinVar PMID:25175347; IAGP from ClinVar PMID:25741868
- COX10 (cytochrome c oxidase assembly factor heme A:farnesyltransferase COX10): IAGP from ClinVar; IAGP from ClinVar PMID:22592081; IAGP from ClinVar PMID:23814038; 2 more
- COX18 (cytochrome c oxidase assembly factor COX18): IAGP from ClinVar PMID:25741868
- MT-TS1 (mitochondrially encoded tRNA serine 1 (UCN)): IAGP from ClinVar PMID:10094190; IAGP from ClinVar PMID:14605505
- COX20 (cytochrome c oxidase assembly factor COX20): IAGP from ClinVar PMID:25741868
- MT-TN (mitochondrially encoded tRNA asparagine): IAGP from ClinVar PMID:10332045
- SURF1 (SURF1 cytochrome c oxidase assembly factor): IAGP from ClinVar; IAGP from OMIM; IAGP from ClinVar PMID:10443880; 7 more
- FASTKD2 (FASTK mitochondrial RNA regulator 2): IAGP from ClinVar; IAGP from ClinVar PMID:25741868; IAGP from ClinVar PMID:28492532

Disease: mitochondrial complex IV deficiency nuclear type 1
A COX deficiency, benign infantile mitochondrial myopathy that has material basis in homozygous or compound heterozygous mutation in the SURF1 gene on chromosome 9q34.2.
Identifier: DOID:0070491
Synonyms: MC4DN1
Parent terms: is a autosomal recessive disease; is a COX deficiency, benign infantile mitochondrial myopathy
